Compound: Suplatast Tosilate
Species: Homo sapiens
Database: DSigDB
Evidence: text mining of abstracts

Genes named with it (1):
- IL5 (interleukin 5): PMID 24113733, 25008888, 25008888, 25008888, 22374529
